# LINC01267

Organism: Homo sapiens
Source: Enrichr library lncHUB lncRNA Co-Expression
Set type: genes whose expression correlates most with the named gene across public RNA-seq samples
Resource: https://amp.pharm.mssm.edu/lnchub/

Genes (100):
- DTHD1 (death domain containing 1)
- RSPH1 (radial spoke head component 1)
- DNAAF6 (dynein axonemal assembly factor 6)
- GAS2L2 (growth arrest specific 2 like 2)
- CFAP53 (cilia and flagella associated protein 53)
- C1orf87 (chromosome 1 open reading frame 87)
- CFAP97D2 (CFAP97 domain containing 2)
- TOGARAM2 (TOG array regulator of axonemal microtubules 2)
- MROH9 (maestro heat like repeat family member 9)
- TEKT4 (tektin 4)
- TTC16 (tetratricopeptide repeat domain 16)
- CDHR3 (cadherin related family member 3)
- C11orf97 (chromosome 11 open reading frame 97)
- CAPSL (calcyphosine like)
- TUBA4B (tubulin alpha 4b)
- TTC21A (tetratricopeptide repeat domain 21A)
- CFAP263 (cilia and flagella associated protein 263)
- CCDC17 (coiled-coil domain containing 17)
- CCDC33 (coiled-coil domain containing 33)
- CFAP77 (cilia and flagella associated protein 77)
- ANKRD66 (ankyrin repeat domain 66)
- LRRC74B (leucine rich repeat containing 74B)
- C6orf118 (chromosome 6 open reading frame 118)
- CFAP107 (cilia and flagella associated protein 107)
- TEKT1 (tektin 1)
- DNAH12 (dynein axonemal heavy chain 12)
- STOML3 (stomatin like 3)
- DNAI1 (dynein axonemal intermediate chain 1)
- CFAP299 (cilia and flagella associated protein 299)
- VWA3B (von Willebrand factor A domain containing 3B)
- CFAP157 (cilia and flagella associated protein 157)
- FAM216B (family with sequence similarity 216 member B)
- TMEM212 (transmembrane protein 212)
- CIMAP3 (ciliary microtubule associated protein 3)
- VWA3A (von Willebrand factor A domain containing 3A)
- CATSPERD (catsper channel auxiliary subunit delta)
- SPMIP6 (sperm microtubule inner protein 6)
- DRC2 (dynein regulatory complex subunit 2)
- DRC1 (dynein regulatory complex subunit 1)
- C11orf16 (chromosome 11 open reading frame 16)
- CFAP206 (cilia and flagella associated protein 206)
- TMEM190 (transmembrane protein 190)
- DNAH9 (dynein axonemal heavy chain 9)
- DNAAF1 (dynein axonemal assembly factor 1)
- CFAP43 (cilia and flagella associated protein 43)
- MORN5 (MORN repeat containing 5)
- CFAP57 (cilia and flagella associated protein 57)
- AGBL2 (AGBL carboxypeptidase 2)
- CIMIP1 (ciliary microtubule inner protein 1)
- ODAD4 (outer dynein arm docking complex subunit 4)
- LRRC18 (leucine rich repeat containing 18)
- HOATZ (HOATZ cilia and flagella associated protein)
- DNAH3 (dynein axonemal heavy chain 3)
- CFAP45 (cilia and flagella associated protein 45)
- CFAP90 (cilia and flagella associated protein 90)
- ODAD1 (outer dynein arm docking complex subunit 1)
- LRRC43 (leucine rich repeat containing 43)
- LRRC71 (leucine rich repeat containing 71)
- CFAP65 (cilia and flagella associated protein 65)
- CNGA4 (cyclic nucleotide gated channel subunit alpha 4)
- ADGB (androglobin)
- DRC3 (dynein regulatory complex subunit 3)
- WDR38 (WD repeat domain 38)
- RSPH4A (radial spoke head component 4A)
- CIMIP6 (ciliary microtubule inner protein 6)
- CIBAR2 (CBY1 interacting BAR domain containing 2)
- DCDC2B (doublecortin domain containing 2B)
- DNAH10 (dynein axonemal heavy chain 10)
- DYNLRB2 (dynein light chain roadblock-type 2)
- DNAI2 (dynein axonemal intermediate chain 2)
- CDHR4 (cadherin related family member 4)
- CFAP46 (cilia and flagella associated protein 46)
- ZBBX (zinc finger B-box domain containing)
- SAXO2 (stabilizer of axonemal microtubules 2)
- LDLRAD1 (low density lipoprotein receptor class A domain containing 1)
- SNTN (sentan, cilia apical structure protein)
- DRC7 (dynein regulatory complex subunit 7)
- MAP3K19 (mitogen-activated protein kinase kinase kinase 19)
- CFAP276 (cilia and flagella associated protein 276)
- DYDC2 (DPY30 domain containing 2)
- CLXN (calaxin)
- KIAA2012 (KIAA2012)
- LRRC46 (leucine rich repeat containing 46)
- EFHB (EF-hand domain family member B)
- AKAP14 (A-kinase anchoring protein 14)
- ROPN1L (rhophilin associated tail protein 1 like)
- CCDC78 (coiled-coil domain containing 78)
- CFAP144 (cilia and flagella associated protein 144)
- CFAP100 (cilia and flagella associated protein 100)
- TEKT2 (tektin 2)
- ZMYND10 (zinc finger MYND-type containing 10)
- DNAAF8 (dynein axonemal assembly factor 8)
- CFAP52 (cilia and flagella associated protein 52)
- SAXO4 (stabilizer of axonemal microtubules 4)
- CROCC2 (ciliary rootlet coiled-coil, rootletin family member 2)
- APOBEC4 (apolipoprotein B mRNA editing enzyme catalytic polypeptide like 4)
- TPPP3 (tubulin polymerization promoting protein family member 3)
- AK7 (adenylate kinase 7)
- ARMC3 (armadillo repeat containing 3)
- FAM81B (family with sequence similarity 81 member B)
